# GOBP_POSITIVE_REGULATION_OF_CELL_MATRIX_ADHESION

Organism: Mus musculus
Source: MSigDB 2026.2.Mm, GO biological process

positive regulation of cell-matrix adhesion

Members (74):
Abl1 Ankrd28 Ccl21a Ccl21b Ccl25 Ccl28 Cd36 Cd3e Cdh13 Cdk6 Cfl1 Cib1 Col16a1 Cripto Csf1 Cttn Cul5 Dag1 Dicer1 Disc1 Dmd Efemp2 Emp2 Enpp2 Epb41l5
Epha1 Fermt1 Fermt2 Fmn1 Fut1 Gfus Gsk3b Hpse Hrg Ilk Iqgap1 Itgb1bp1 Itgb3 Jup Kdr Lims1 Map4k4 Myh9 Myoc Ninj1 Nrp1 Pcsk5 Plekha2 Plpp3 Poldip2
Ppm1f Prkcz Ptk2b Ptpn11 Ptprj Rab40c Rac1 Rin2 Rnf7 Rock1 Rras S100a10 Sdc4 Sec1 Skap1 Smad3 Tek Thy1 Trem1 Tsc1 Utrn Vegfa Vegfc Wnt4

Exact source: GO:0001954
